# negative regulation of satellite cell differentiation

Organism: Rattus norvegicus
Source: Gene Ontology annotations
Aspect: biological process
Evidence codes: IEA electronic annotation; ISO sequence orthology; ISS sequence or structural similarity

Any process that stops, prevents or reduces the frequency, rate or extent of satellite cell differentiation.

Genes annotated directly (4):
- Akirin1 (akirin 1): involved in, IEA; ISO
- Ephb1 (Eph receptor B1): involved in, ISS; IEA; ISO
- Mstn (myostatin): involved in, ISS
- Six4 (SIX homeobox 4): involved in, ISO

Identifier: GO:1902725
Synonyms: down regulation of satellite cell differentiation; down-regulation of satellite cell differentiation; downregulation of satellite cell differentiation
Parent terms: is a negative regulation of skeletal muscle cell differentiation
Regulates: negatively regulates skeletal muscle satellite cell differentiation
